Set: FAD binding (GO:0071949)
Species: Caenorhabditis elegans
Database: WormEnrichr library Coexpression Predicted GO Molecular Function 2018
Set type: genes predicted for the term from their co-expression with genes already linked to it

Genes (166):
abhd-3.1, abhd-3.2, abt-4, AC3.5, acaa-2, ace-2, acl-7, aco-2, acox-1.4, adk-1, alh-1, alh-11, alh-12, alh-3, alh-6, anmt-2, apy-1, aqp-7, argn-1, asg-2, asp-2, asp-3, asp-5, atfs-1, azin-1,
B0303.11, bar-1, bcat-1, best-14, C14H10.3, C18B2.5, C26B9.5, C31H5.6, C38H2.2, C45E5.1, ceeh-2, cept-1, coq-8, cpna-1, cpr-5, cpt-2, cpz-2, csq-1, ctsa-1.1, ctsa-2, ctsa-3.1, cyp-34A8, cyp-35A2, daf-22, dhcr-24,
dhs-3, ech-5, eelo-2, elo-1, elo-2, elo-5, elo-6, eppl-1, etfa-1, exc-15, F09E5.3, F35C8.5, F35F10.1, F56F10.1, fard-1, fat-2, fat-4, fat-6, fce-1, fshr-1, fut-1, gba-1, gcp-2.1, gcst-1, ges-1,
gldc-1, glt-1, gly-5, gly-8, gob-1, gon-2, got-1.2, gsnl-1, gst-36, gta-1, haao-1, hach-1, haf-4, haf-9, hmit-1.3, hpd-1, inx-15, inx-16, ipgm-1, itr-1, ivd-1, K02F3.2, K12H4.7, kat-1, kcc-1,
kcc-2, kin-16, lev-11, mboa-2, mct-3, mct-4, mdh-1, mop-25.1, mpc-1, mxl-3, nduf-9, nhl-1, nhr-8, nhx-2, nhx-3, nhx-8, nkb-3, nuo-5, oatr-1, ola-1, pck-2, pcp-1, pcp-2, pcp-3, pcp-4,
pept-1, pgp-11, pgp-3, pmt-1, pmt-2, ppm-2, prk-1, pyk-2, R07E3.1, rack-1, sec-23, sma-10, smd-1, spl-1, sulp-7, T16G12.1, tba-4, tdo-2, tnt-2, tpi-1, tps-2, trak-1, tufm-1, ugt-12, ugt-17,
ugt-58, ugt-66, vha-11, vha-16, vha-4, vha-5, vha-6, Y32F6A.4, Y32F6B.1, Y47G6A.5, Y70G10A.3, Y7A5A.1, ZC434.9, zipt-13, zipt-2.1, zmp-3
